Organism: Homo sapiens
Source: SynGO expert annotations, shown on human orthologs

Genes annotated directly (14):
- STX3 (syntaxin 3): (Cultured neurons, Over-expression, Whole-cell patch clamp) PMID 20060037
- PPFIA3 (PPFI scaffold protein A3): (Cultured neurons, Genetic transformation, Wide-field fluorescence) PMID 29439199
- MCTP1 (multiple C2 and transmembrane domain containing 1): (Intact tissue, Genetic transformation, Electrophysiology) PMID 28485711
- UNC13C (unc-13 homolog C): (Intact tissue, Genetic transformation, Electrophysiology) PMID 11150314
- VAMP2 (vesicle associated membrane protein 2): (Cultured neurons, Cell-free system, Over-expression, Antibody, Electrophysiology, Western blot) PMID 1331807
- STX1B (syntaxin 1B): (Cultured neurons, Genetic transformation, Whole-cell patch clamp) PMID 27466336
- SNAP25 (synaptosome associated protein 25): (Cultured neurons, Genetic transformation, Whole-cell patch clamp) PMID 17728451; (Intact tissue, Antagonist / agonist, Antibody, Western blot, Biochemical fractionation, Enzyme assay) PMID 8103915
- VAMP7 (vesicle associated membrane protein 7): (Cultured neurons, Antagonist / agonist, RNAi / shRNA, Whole-cell patch clamp) PMID 24210904
- UNC13B (unc-13 homolog B): (Intact tissue, Genetic transformation, Whole-cell patch clamp, Field recordings) PMID 19700493
- OTOF (otoferlin): (Intact tissue, Antibody, Genetic transformation, Electron Microscopy, Whole-cell patch clamp, IP + WB/MSMS, Radioimmunoassay) PMID 17055430
- MCTP2 (multiple C2 and transmembrane domain containing 2): (Intact tissue, Genetic transformation, Electrophysiology) PMID 28485711
- RELN (reelin): (Cultured neurons, Antagonist / agonist, RNAi / shRNA, Whole-cell patch clamp) PMID 24210904
- STX1A (syntaxin 1A): (Cultured neurons, Genetic transformation, Whole-cell patch clamp) PMID 27466336; (Intact tissue, Antagonist / agonist, Western blot, Biochemical fractionation, Transmembrane transport assay) PMID 7901002
- UNC13A (unc-13 homolog A): (Cultured neurons, Genetic transformation, Whole-cell patch clamp) PMID 10440375

Further genes annotated to more specific terms (69):
- BRSK1 (BR serine/threonine kinase 1)
- PRKCA (protein kinase C alpha)
- SYP (synaptophysin)
- VPS18 (VPS18 core subunit of CORVET and HOPS complexes)
- FBXL20 (F-box and leucine rich repeat protein 20)
- RIMS2
- P2RX2 (purinergic receptor P2X 2)
- CASK (calcium/calmodulin dependent serine protein kinase)
- CPLX3 (complexin 3)
- NPY1R (neuropeptide Y receptor Y1)
- P2RY2 (purinergic receptor P2Y2)
- CAMK2A (calcium/calmodulin dependent protein kinase II alpha)
- EFR3A (EFR3 homolog A)
- CADPS (calcium dependent secretion activator)
- PPFIA2 (PPFI scaffold protein A2)
- P2RY4 (pyrimidinergic receptor P2Y4)
- SV2A
- PRKCG (protein kinase C gamma)
- HTR1B (5-hydroxytryptamine receptor 1B)
- PRKCB (protein kinase C beta)
- CPLX2 (complexin 2)
- CACNA1E (calcium voltage-gated channel subunit alpha1 E)
- SYT9 (synaptotagmin 9)
- CACNA1B (calcium voltage-gated channel subunit alpha1 B)
- RIMBP2 (RIMS binding protein 2)
- SYNGR3 (synaptogyrin 3)
- NCS1 (neuronal calcium sensor 1)
- WNT7A (Wnt family member 7A)
- OSBPL2 (oxysterol binding protein like 2)
- DOC2A (double C2 domain alpha)
- SNAP29 (synaptosome associated protein 29)
- RAB3A (RAB3A, member RAS oncogene family)
- SV2B
- ERC2 (ELKS/RAB6-interacting/CAST family member 2)
- STXBP1 (syntaxin binding protein 1)
- SEPTIN5 (septin 5)
- VAMP1 (vesicle associated membrane protein 1)
- KCNH1 (potassium voltage-gated channel subfamily H member 1)
- CSPG5 (chondroitin sulfate proteoglycan 5)
- PRRT2 (proline rich transmembrane protein 2)
- SLC4A8 (solute carrier family 4 member 8)
- SNAPIN (SNAP associated protein)
- ERC1 (ELKS/RAB6-interacting/CAST family member 1)
- SYT2 (synaptotagmin 2)
- RPH3A (rabphilin 3A)
- CPLX1 (complexin 1)
- DTNBP1 (dystrobrevin binding protein 1)
- DVL1 (dishevelled segment polarity protein 1)
- GPR151 (G protein-coupled receptor 151)
- FBXO45 (F-box protein 45)
- CTBP2 (C-terminal binding protein 2)
- NPY (neuropeptide Y)
- SYT7 (synaptotagmin 7)
- NAPA (NSF attachment protein alpha)
- GIT2 (GIT ArfGAP 2)
- DOC2B (double C2 domain beta)
- P2RY1 (purinergic receptor P2Y1)
- CADPS2 (calcium dependent secretion activator 2)
- SYT1 (synaptotagmin 1)
- RIMS1
- STXBP5L (syntaxin binding protein 5L)
- STXBP5 (syntaxin binding protein 5)
- HTR1D (5-hydroxytryptamine receptor 1D)
- GIT1 (GIT ArfGAP 1)
- NAPB (NSF attachment protein beta)
- P2RX1 (purinergic receptor P2X 1)
- TPRG1L (tumor protein p63 regulated 1 like)
- SV2C
- CACNB4 (calcium voltage-gated channel auxiliary subunit beta 4)

Synaptic term: synaptic vesicle exocytosis
Identifier: GO:0016079
Parent terms: under synaptic vesicle cycle
Child terms with annotated genes: calcium-dependent activation of synaptic vesicle fusion (13); regulation of synaptic vesicle exocytosis (37); synaptic vesicle docking (8); synaptic vesicle fusion to presynaptic active zone membrane (6); synaptic vesicle priming (19)
